Disease: dilated cardiomyopathy 1LL
Species: Xenopus laevis
Database: Alliance of Genome Resources disease annotations
Description: A dilated cardiomyopathy that has material basis in heterozygous mutation in the PRDM16 gene on chromosome 1p36.
Identifier: DOID:0081157
Synonyms: CMD1LL; PRDM16-RELATED CONDITION; PRDM16-RELATED CONGENITAL HEART DISEASE
Parent terms: is a autosomal dominant disease; is a Dilated Cardiomyopathy with Left Ventricular Noncompaction
Evidence codes: IEA electronic annotation

Associated genes (2):
- prdm16.S (PR domain 16 S homeolog): implicated via orthology, IEA based on PRDM16 (Hsa)
- prdm16.L (PR domain 16 L homeolog): implicated via orthology, IEA based on PRDM16 (Hsa)
